Organism: Mus musculus
Source: Enrichr library MGI Mammalian Phenotype 2017
Set type: genes associated with a phenotype

Genes (21):
- Bsnd (barttin CLCNK type accessory beta subunit)
- Cldn7 (claudin 7)
- Cul3 (cullin 3)
- Dkk3 (dickkopf WNT signaling pathway inhibitor 3)
- Kcne3 (potassium voltage-gated channel, Isk-related subfamily, gene 3)
- Kcnk3 (potassium channel, subfamily K, member 3)
- Nedd4l (neural precursor cell expressed, developmentally down-regulated gene 4-like)
- Npr1 (natriuretic peptide receptor 1)
- Nr3c1 (nuclear receptor subfamily 3, group C, member 1)
- Nr3c2 (nuclear receptor subfamily 3, group C, member 2)
- REN
- Scnn1b (sodium channel, nonvoltage-gated 1 beta)
- Sgk1 (serum/glucocorticoid regulated kinase 1)
- Slc26a3 (solute carrier family 26, member 3)
- Slc4a4 (solute carrier family 4 (anion exchanger), member 4)
- Slc9a3 (solute carrier family 9 (sodium/hydrogen exchanger), member 3)
- Stk39 (serine/threonine kinase 39)
- Strn (striatin, calmodulin binding protein)
- Tgfb1 (transforming growth factor, beta 1)
- Vav2 (vav guanine nucleotide exchange factor 2)
- Vav3 (vav guanine nucleotide exchange factor 3)

Gene list: MP:0002666 increased circulating aldosterone level
